microRNA set: positive regulation of aminoacyl-tRNA ligase activity (GO:1903632)
Species: Homo sapiens
Database: miEAA, GO Annotations indirect mature

microRNAs (4):
hsa-miR-193b-3p hsa-miR-34a-5p hsa-miR-365a-3p hsa-miR-744-5p
